Organism: Sus scrofa
Source: Gene Ontology annotations
Aspect: biological process
Evidence codes: ISS sequence or structural similarity

Genes annotated directly: involved in, ISS (4):
ATM, NEK6, JAK2, OXSR1

GO term: protein autophosphorylation
The phosphorylation by a protein of one or more of its own amino acid residues (cis-autophosphorylation), or residues on an identical protein (trans-autophosphorylation).
Identifier: GO:0046777
Synonyms: protein amino acid autophosphorylation
Parent terms: is a protein phosphorylation
